Organism: Homo sapiens
Source: Harmonizome dataset GO Cellular Component Annotations
Set type: cellular component
Association: gene-cellular component associations from curated gene annotations
Measurement: association by literature curation

Genes (11):
ANK3, CNTNAP1, EPB41L3, ERMN, KCNA1, MAG, NCMAP, NFASC, SCN2A, SIRT2, SPTBN4

Gene list: paranode region of axon
An axon part that is located adjacent to the nodes of Ranvier and surrounded by lateral loop portions of myelin sheath. (Gene Ontology, GO_0033270)
Link: http://amigo.geneontology.org/amigo/term/GO:0033270
